LUNG DISEASE SEVERITY IN CYSTIC FIBROSIS
Homo sapiens, Enrichr library GWAS Catalog 2025

Set type: genes mapped to variants associated with a trait
Resource: https://www.ebi.ac.uk/gwas

Genes (9):
- SLC6A14 (solute carrier family 6 member 14)
- AGTR2 (angiotensin II receptor type 2)
- EHF (ETS homologous factor)
- APIP (APAF1 interacting protein)
- MUC4 (mucin 4, cell surface associated)
- HLA-DRA (major histocompatibility complex, class II, DR alpha)
- MUC20 (mucin 20, cell surface associated)
- CEP72 (centrosomal protein 72)
- SLC9A3 (solute carrier family 9 member A3)
